positive regulation of stress granule assembly (GO:0062029)
Homo sapiens, miEAA, GO Annotations indirect mature

microRNAs (238):
hsa-miR-3973, hsa-miR-582-5p, hsa-miR-4437, hsa-miR-4699-5p, hsa-miR-6750-3p, hsa-miR-2053, hsa-miR-3145-5p, hsa-miR-484, hsa-miR-6891-5p, hsa-miR-600, hsa-miR-4468, hsa-miR-101-3p, hsa-miR-4503, hsa-miR-19b-3p, hsa-miR-211-5p, hsa-miR-4717-3p, hsa-miR-3139, hsa-miR-9500, hsa-miR-1913, hsa-miR-6739-5p, hsa-miR-559, hsa-miR-4510, hsa-miR-509-5p, hsa-miR-942-3p, hsa-miR-6890-3p,
hsa-miR-3662, hsa-miR-4641, hsa-miR-890, hsa-miR-548aj-5p, hsa-miR-3173-3p, hsa-miR-656-5p, hsa-miR-27b-5p, hsa-miR-548h-5p, hsa-miR-136-5p, hsa-miR-939-3p, hsa-miR-6734-3p, hsa-miR-6824-5p, hsa-miR-6077, hsa-miR-6805-3p, hsa-miR-7704, hsa-miR-4709-5p, hsa-miR-190a-3p, hsa-miR-4802-3p, hsa-miR-744-5p, hsa-miR-30a-5p, hsa-miR-4644, hsa-miR-6800-5p, hsa-miR-1-3p, hsa-miR-548ad-5p, hsa-miR-18a-3p,
hsa-miR-548a-5p, hsa-miR-518a-5p, hsa-miR-200a-3p, hsa-miR-6512-5p, hsa-miR-548g-5p, hsa-miR-16-5p, hsa-miR-6870-3p, hsa-miR-30b-5p, hsa-miR-4722-3p, hsa-miR-188-5p, hsa-miR-548u, hsa-miR-6742-3p, hsa-miR-3680-5p, hsa-miR-4261, hsa-miR-548aw, hsa-miR-298, hsa-miR-8087, hsa-miR-197-3p, hsa-miR-551b-5p, hsa-miR-4698, hsa-miR-4724-5p, hsa-miR-548w, hsa-miR-28-5p, hsa-miR-584-3p, hsa-miR-548b-5p,
hsa-miR-143-5p, hsa-miR-6747-3p, hsa-miR-4684-3p, hsa-miR-4533, hsa-miR-342-3p, hsa-miR-615-5p, hsa-miR-8085, hsa-miR-548o-5p, hsa-miR-6852-5p, hsa-miR-4703-3p, hsa-miR-6130, hsa-miR-548y, hsa-miR-581, hsa-miR-5582-5p, hsa-miR-20b-3p, hsa-miR-92b-3p, hsa-miR-548ab, hsa-miR-548x-5p, hsa-miR-3714, hsa-miR-7156-3p, hsa-miR-4789-3p, hsa-miR-382-5p, hsa-miR-4681, hsa-miR-361-5p, hsa-miR-4494,
hsa-miR-548ap-5p, hsa-miR-3194-5p, hsa-miR-4707-3p, hsa-miR-455-5p, hsa-miR-1468-3p, hsa-miR-6731-5p, hsa-miR-4645-3p, hsa-miR-181a-5p, hsa-miR-5011-5p, hsa-miR-181b-5p, hsa-miR-3646, hsa-miR-6873-5p, hsa-miR-3175, hsa-miR-1180-3p, hsa-miR-6783-3p, hsa-miR-4722-5p, hsa-miR-181c-5p, hsa-miR-548bb-5p, hsa-miR-940, hsa-miR-185-5p, hsa-miR-32-5p, hsa-miR-873-5p, hsa-miR-193b-3p, hsa-miR-4313, hsa-miR-708-5p,
hsa-miR-181d-5p, hsa-miR-4279, hsa-miR-219a-2-3p, hsa-miR-548f-5p, hsa-miR-3688-3p, hsa-miR-605-3p, hsa-miR-548ay-5p, hsa-miR-3925-5p, hsa-miR-548as-5p, hsa-miR-486-5p, hsa-miR-376c-3p, hsa-miR-3944-5p, hsa-miR-5088-3p, hsa-miR-509-3-5p, hsa-miR-6866-3p, hsa-miR-548i, hsa-miR-3974, hsa-miR-1343-3p, hsa-miR-92a-3p, hsa-miR-1277-5p, hsa-miR-6733-5p, hsa-miR-548ae-5p, hsa-miR-320a-3p, hsa-miR-4463, hsa-miR-1227-3p,
hsa-miR-548am-5p, hsa-miR-6510-5p, hsa-miR-548m, hsa-miR-1-5p, hsa-miR-548c-5p, hsa-miR-3919, hsa-miR-4742-3p, hsa-miR-5681a, hsa-miR-302a-5p, hsa-miR-6858-3p, hsa-miR-548d-5p, hsa-miR-320b, hsa-miR-186-5p, hsa-miR-548aq-5p, hsa-miR-378g, hsa-miR-508-5p, hsa-miR-6830-5p, hsa-miR-4328, hsa-miR-4674, hsa-miR-6856-5p, hsa-miR-2681-5p, hsa-miR-4306, hsa-miR-4418, hsa-miR-651-3p, hsa-miR-541-5p,
hsa-miR-623, hsa-miR-670-5p, hsa-miR-7161-5p, hsa-miR-1184, hsa-miR-204-5p, hsa-miR-6729-3p, hsa-miR-124-3p, hsa-miR-339-5p, hsa-miR-548ar-5p, hsa-miR-6127, hsa-miR-19a-3p, hsa-miR-7155-5p, hsa-miR-5691, hsa-miR-6885-3p, hsa-miR-922, hsa-miR-6727-3p, hsa-miR-6752-3p, hsa-miR-622, hsa-miR-548au-5p, hsa-miR-8485, hsa-miR-5003-5p, hsa-miR-548ak, hsa-miR-4710, hsa-miR-548j-5p, hsa-miR-527,
hsa-miR-1285-5p, hsa-miR-8076, hsa-miR-942-5p, hsa-miR-34a-5p, hsa-miR-6079, hsa-miR-4326, hsa-miR-6792-5p, hsa-miR-103a-3p, hsa-miR-941, hsa-miR-6808-5p, hsa-miR-6133, hsa-miR-181c-3p, hsa-miR-324-3p, hsa-miR-578, hsa-miR-483-5p, hsa-miR-6129, hsa-miR-1304-3p, hsa-miR-6845-3p, hsa-miR-3202, hsa-miR-577, hsa-miR-362-3p, hsa-miR-4277, hsa-miR-6893-5p, hsa-miR-1260b, hsa-miR-556-3p,
hsa-miR-6783-5p, hsa-miR-107, hsa-miR-106a-3p, hsa-miR-3194-3p, hsa-miR-888-5p, hsa-miR-329-3p, hsa-miR-26b-5p, hsa-miR-23b-3p, hsa-miR-3153, hsa-miR-6760-5p, hsa-miR-3154, hsa-miR-4715-3p, hsa-miR-6758-5p
